# Triple-Negative Breast Carcinoma

Organism: Homo sapiens
Source: DisGeNET, all sources
Class: Neoplastic Process

Score 0.1 to 0.3 (52):
PARP1 AKT1 AR AXL BCL2 BRCA1 BRCA2 CD44 CDK4 CHEK1 COL11A2 CTNNB1 EGF EGFR EPHB2 ERBB2 ESR1 ESR2 EZH2 FOXM1 MTOR HIF1A HSP90AA1 IL6 MCL1
MET MUC1 MYC NOTCH1 PDCD1 PGR ABCB1 PIK3CA PIK3CB PIK3CD PIK3CG MAPK1 MAPK3 PTEN RAD51 STAT3 ZEB1 TGFB1 TNF TP53 VEGFA VIM CXCR4 CD274 MIR21
MIR34A CD24

Score below 0.1, mostly text-mined (1546):
CA9, CDH1, DNMT1, GPER1, CXCL8, MMP9, MAP2K7, TTK, TNFSF10, HDAC9, YAP1, DNER, LINC01139, NR3C1, IGF1, IGF1R, KDR, PDGFRB, MIR200C, ACTB, CCND1, KLF5, FOXC1, FOXA1, PLK1,
SOX10, FOSL1, BECN1, MIR145, MIR146A, MIR17, MIR205, CASP3, CCK, CDKN2A, ESRRA, PTK2B, FASN, FOXO3, GLS, HMGA1, MDM2, NOS2, RAC1, CCL5, SLC9A1, SOX2, TWIST1, HMGA2, PROM1,
ZEB2, MSLN, SIRT1, IMP3, MTDH, MIR206, AHR, ALDH1A1, APEX1, CDK1, CTLA4, ETS1, FOXF2, FN1, FOLR1, GATA3, H2AX, HSPA5, ICAM1, IGF2, KRAS, KRT5, LDHA, EPCAM, YBX1,
PRKAA1, PRKAA2, PRKAB1, STAT1, WEE1, FZD7, SPHK1, AKT3, CHEK2, BRD4, SMUG1, EEF2K, WWOX, CDCP1, WNT3A, MIR182, MIR200B, MIR221, AGER, ANXA1, ANXA2, ATR, CDK2, CCR7, CSPG4,
EIF4E, ERCC1, FGFR1, FOLR2, IFI27, IGFBP3, JAK2, LEP, LEPR, LRP6, SMAD3, MMP14, NEU1, NFIB, NOTCH3, NOTCH4, SERPINE1, PIM1, POLD1, PRKCA, MAP2K1, PSMD9, PTPN12, PTPRF, RPS6KA1,
AURKA, TNFRSF10B, MBD2, NEURL1, BAG3, MELK, ZNRD2, DCTN6, NES, SIN3A, SETD2, TMED7, BCL11A, DANCR, CIP2A, GAS5, NANOG, TICAM2, MIR10B, MIR155, MIR200A, MIR210, MIR93, HOTAIR, TMED7-TICAM2,
H3P23, ALB, ALDH1A3, ANXA3, APRT, ARR3, ATF4, ATM, BARD1, BDNF, BSG, DDR1, CASR, CD47, CDKN1B, CLK2, CLDN3, CRK, MAPK14, CTSS, CXADR, DUSP4, ELAVL2, ELK1, ERBB3,
ESRRB, F3, FABP5, FGF2, GHRH, GRB7, GRM1, GSTP1, MSH6, IDUA, IFNB1, IL1B, IL15, ITGA6, ISL1, ITGB1, KIT, KIF22, LMNA, TACSTD2, SMAD2, MDM4, MFAP1, MGMT, NOS1,
NT5E, ROR1, PAEP, PRKN, PKM, PRKAR1A, MAPK8, PTGS2, PTPN6, PTPN11, RELA, RPS6KA3, RPS6KB1, RPS27, SRSF3, SKP2, SLC2A1, SLC16A1, FSCN1, SOX4, SPG7, SYT1, TBX1, TDO2, TFRC,
TP53BP1, EZR, MZF1, AIMP2, NR0B2, SOCS1, RIPK1, HDAC3, TRIP10, GRAP2, ABCG2, NR1I3, TRIM13, CIB1, AHSA1, PSIP1, WWC1, PRKD3, RNF19A, POLDIP2, PTPN22, PELP1, OBP2A, FOXP3, HDAC8,
GORASP1, WNK1, MUL1, PALB2, KISS1R, CBLL2, MPEG1, MIR195, MIR214, MIR29B1, MIR135B, CXADRP1, LINC01638, H3P10, ABL1, ADAM10, JAG1, ANXA5, ANXA6, BIRC2, BIRC3, XIAP, BIRC5, BAD, BCL2A1,
BMI1, C1QBP, CAPN1, CASP8, CASP9, CAV1, RUNX2, CCNB1, CCNE1, CDC25C, CDH2, CDK7, CDK9, CEBPB, CHD4, CMA1, CCR5, CREBBP, CTSB, NQO1, DOCK1, HBEGF, E2F1, LPAR1, EGR1,
EIF4A2, EIF4B, EIF4EBP1, EP300, EPAS1, ERBB4, ERCC2, ETV1, MECOM, F2RL1, FABP4, ACSL4, FKBP4, FOXC2, FOLH1, GLI1, GNRH1, CXCL1, GSK3B, HGF, NR4A1, HP, HES1, ID4, IFNG,
CCN1, IL2, IL6ST, IDO1, IRF1, ITGA5, ITGB4, ITK, KISS1, LAG3, LCN2, LIMK1, TM4SF1, SMAD7, MKI67, MMP7, MSH2, MYB, NUCLEOLIN, NEDD9, NEK2, NFE2L2, GNE, NOTCH2, NPM1,
NTS, OGG1, TNFRSF11B, OSM, PDGFRA, SERPINA1, PIP, PLAUR, PMAIP1, PML, POLR2A, POU5F1, PPARA, PTPA, PRKD1, MAPK9, PTK2, PTK6, PTPRC, PVR, PVT1, RAB6A, MOK, BRD2, ROS1,
RPE65, RPS6KA2, S100A4, CCL2, SDC1, SDCBP, CXCL12, SFRP1, SFRP2, SLC1A5, SLC22A3, SNAI2, SMARCA4, SMN1, SMN2, SNAI1, SOAT1, SRC, SSAV1, SYK, TAC1, ADAM17, MAP3K7, TEAD1, TGFA,
TLE3, TNNT1, TP73, TPH1, TUFT1, TXN, UQCRFS1, UVRAG, VDAC1, WNT5A, WNT10B, WT1, XRCC1, XRCC2, XRCC3, XRCC4, BTG2, FZD5, TFPI2, ADAM12, TAM, SMC1A, ARID1A, AXIN2, FZD1,
CUL1, MKNK1, TP63, PEA15, NRP1, NR1I2, SOCS3, SPAG9, CLDN1, USP2, SLC16A4, SLC16A3, CD163, NHERF1, RASAL2, IKBKE, KIF14, FGFBP1, HDAC6, EDIL3, LRPPRC, NOD1, MERTK, PROCR, OLFM4,
SPAG5, KDM5B, HCP5, RALBP1, CKAP4, PTP4A3, CILK1, TPX2, KDM1A, TARDBP, WBP2, SLC7A11, PRDX5, NOC2L, PHGDH, PDCD4, MCAT, SGSM3, MCTS1, TBK1, ERO1A, NUSAP1, WT1-AS, TRPV2, ISYNA1,
GTSE1, CDK12, TLR9, FANCI, ZNF654, FBXW7, DEPDC1, CHPT1, ACKR3, ARRDC3, ANKRD36B, GATM, BHLHE41, DHDDS, TET1, NECTIN4, MAP1LC3B, ARHGAP24, ITCH, ANTXR1, MAP1LC3A, AFAP1-AS1, MTG1, EGLN2, CYTOR,
CPEB2, C16orf82, FAM171A1, RICTOR, MALAT1, LINC01194, MIR126, MIR130A, MIR137, MIR143, MIR148A, MIR197, MIR203A, MIR204, MIR211, MIR27A, MIR27B, MIR31, MIR33A, MIR34B, MIR34C, MIR96, MIR335, MIR340, MIR342,
MIR4435-2HG, MIR497, MIR498, HYCC1, MIR455, POU5F1P3, POU5F1P4, MIR613, MIR638, MIR454, MIR873, MIR940, MIR1296, MIR1299, MIR4319, MIR4458, CDR1-AS, SOX2-SRR2, ABCA1, ACACA, ACVR1, ACVR1B, ADAM8, ADAR, ADORA2B,
ADRA1A, ADRA2B, ADRB2, GRK3, ADSL, AKT2, ALCAM, ALX3, ANGPT2, APC, FASLG, AQP3, AQP4, AQP5, ARF1, RHOA, ARHGAP1, ARRB1, ARSA, AZGP1, BAK1, BAX, BCL2L1, BCL3, BCL6,
BCYRN1, CFB, BID, BNIP3, BNIP3L, BRS3, TSPO, VPS51, CAD, CALML3, CALR, CAT, RUNX1, CCND2, CCNG1, CCNG2, CD5L, CD8A, MS4A1, CD68, CD69, CDK11B, CDC20, CDC25B, CDC27,
CDC42, CDH11, CDH13, CDK6, CDK8, CDKN1C, CDKN2B, CEACAM5, CENPA, CFL1, CHGB, CHI3L1, CHRNA4, CHUK, CLU, CLK1, CLTA, CNR2, COL4A2, COL9A1, COL9A2, COL9A3, COMP, COMT, CP,
CLDN7, CRABP1, CRMP1, CRYAB, CRYZ, CTAG1B, CTNND1, CTSD, CUX1, CYBB, CYLD, CYP2C19, CYP19A1, CYP24A1, DAP, DAXX, DBP, DCN, DDB2, GADD45A, DDX5, TIMM8A, DHCR24, DHODH, SARDH,
DMRT1, DNMT3A, DOK1, DPYD, ATN1, DSC1, DUSP1, DUSP6, DVL1, E2F2, E2F6, ECT2, EDN1, EDNRA, EEF1A2, EFNA4, EPHA2, EIF4G1, ELK3, EPHA1, EPHA3, EPHB6, EPO, EPOR, EREG,
ERCC4, ERN1, EYA3, F2RL2, FABP7, FANCA, FANCD2, FANCF, FAT1, EFEMP1, FCGR3A, FCGR3B, FGFR3, FGFR2, FOXE3, FOXO1, FLI1, FLNA, FLT1, FLT4, FMR1, FOS, FOSB, FPR1, FRA16D,
FTH1, NR5A1, G6PD, GABPA, GABRA3, GABRP, GAS1, GAS6, GBP1, GDF10, GFPT1, GFRA1, GGCX, GHR, GJA1, GJB2, GCLM, GOT2, GPR42, GRK5, GPS1, GRPR, GSR, GTF2H1, GTF2H4,
GUCY2D, GZMB, HBG1, HBG2, HCLS1, HDAC1, HIC1, HLA-A, HLA-C, HNRNPK, HOXC6, HOXC8, HOXD13, PRMT1, HSF1, HSPA4, HSPG2, HTR7, IDH1, IDH2, CFI, IFIT2, IGKV@, IL1RAP, IL2RA,
IL2RB, IL2RG, CXCR2, IL10, IL16, TNFRSF9, IL17A, IL18, ING2, CXCL10, IRAK1, ISG20, ITGA3, ITGA9, ITGAX, ITGB3, ITGB5, JAG2, JAK1, JUN, JUNB, JUND, CD82, KLK1, KLRB1,
KNG1, KIF11, KIFC1, LAMA4, STMN1, LASP1, LDHB, LDLR, LGALS1, LGALS3, LGALS8, LGALS9, LIFR, LOXL2, LPA, LRP1, LRP5, LY75, SMAD4, MAGEA2, MAOB, MAS1, MATN1, MCAM, MGP,
CXCL9, MAP3K11, FOXO4, NR3C2, MMP1, MMP2, MMP11, MMP12, MMP17, MRE11, ABCC1, MSH3, MSI1, MST1R, MT-CYB, MTHFR, MTTP, NR4A2, MUC4, MYLK, HNRNPM, NDUFS4, NEDD4, NFKB1, NFKB2,
NGF, NGFR, NONO, NOS3, SLC11A2, NRF1, NTF3, NTRK1, DDR2, NTSR1, NUP98, SLC67A1, P4HA1, PEBP1, SERPINB2, PAX5, PCNA, PCSK5, ENPP1, PECAM1, SERPINF1, PEX14, PFDN5, PFN1, PGF,
PIK3R1, PIN1, PITX2, PKD1, PKD2, PKD3, PLCD1, PLIN1, PLXNA1, PRRX1, SEPTIN4, POLE, POR, POU3F3, PPARG, MED1, PPL, PRF1, SRGN, PRKCB, PKN2, MAPK7, MAPK13, MAP2K5, PRL,
PSMB5, PTK7, PTN, PTPN3, PTPN7, PTPRA, PTPRZ1, RAB1A, RAB5A, RAB27A, RAD51B, RAD51D, RAF1, RARA, RARB, RASA1, RASGRF1, RASGRF2, KDM5A, RBM3, OPN1LW, RECQL, REST, RET, RFC3,
RGS3, RIT1, RNASE3, RPA1, RPL39, RPLP1, RRM1, RXRA, S100A8, SAA1, SAA2, SAFB, ATXN1, SCN8A, SRL, CXCL5, SELE, SEMG1, SET, SFPQ, SRSF2, SIAH1, ST6GAL1, ST8SIA1, SKI,
SLC2A2, SLC2A3, SLC2A5, SLC5A1, SLC6A3, SLC25A1, SLN, SLPI, SMARCA1, SMARCD3, SMS, SNCA, SNCG, SOD2, SOD3, SOX5, SPARC, SPP1, SRD5A1, SSBP1, SST, SSTR4, ST14, STAR, SULT1A1,
SUV39H1, TACR1, TARBP2, TAFAZZIN, TBCE, TCF3, TRA, PRDX2, TF, TGFB2, TGFBR3, THBS1, THBS2, THRB, THY1, TIMP1, TIMP2, NKX2-1, TKT, TLN1, TLR1, TLR5, TNFAIP3, TNFRSF1A, TNFRSF1B,
TOP2A, CRISP2, NR2C2, CCT3, TRPC3, TTF1, TXNRD1, TYMS, UBE2B, UCHL3, UCN, UTRN, VCAM1, VDR, VHL, WARS1, NSD2, WNT1, WNT3, XBP1, XIST, XPC, XPO1, ZFX, ZIC1,
PCGF2, VEZF1, LRP8, RAB7A, DEK, TFEB, MAFK, BRD3, SLC25A16, CSRP3, MLRL, NCOA3, NRIP1, DVL1P1, BAP1, CDC7, FZD4, FZD6, FZD8, SPOP, ULK1, DYRK2, PIK3R3, LGR5, BHLHE40,
DENR, KHSRP, RGS20, CDK13, AKR1C3, TNKS, HYAL2, TNFSF12, RIPK2, IL18R1, INPP4B, NRP2, CCN6, CCN5, SQSTM1, MTMR3, BCL10, BTRC, NOL3, RNF8, CLDN6, MTA1, LATS1, CNOT9, CCNE2,
HGS, LPAR2, ARHGEF2, DEDD, MTA2, PTTG1, MSC, DHRS3, PIWIL1, KLF4, PPIG, LONP1, KL, ADIPOQ, LIPG, RECQL5, CYP7B1, EIF2AK3, HAND2, ATG5, NAPSA, SLC4A7, BAG2, EI24, BCAR1,
NR1D1, BABAM2, ABCG1, KLK4, ISG15, VGLL4, BLTP2, SETD1A, BMS1, KEAP1, SPATA2, ELMO1, NCAPD2, MVP, MED12, CCS, ABCB6, DNM1L, RASGRP1, BCAP31, NAMPT, EBI3, RASA4, TNK2, PSMD14,
GDF11, KCNMB2, SPRY1, ABCC4, PAK4, B3GNT3, ABCA9, WARS2, SEMA3A, IRF9, RACK1, ST3GAL6, RAPGEF3, C1D, TAB1, GPNMB, TACC3, KAT5, ATG7, GLRX3, CXCL13, CCT4, TXNRD2, TXNIP, PDPN,
RAD51AP1, IGF2BP3, IGF2BP2, KHDRBS1, CXCR6, USP39, SIX2, MAP3K2, WASF3, HPSE, LILRB1, SMR3B, SPIN1, BTG3, COPS5, SDS, SLC27A4, TMSB15A, ESM1, BTN3A2, CDC37, LZTS1, RASSF1, NISCH, WIF1,
HPS5, TP53TG1, TUSC2, CBX3, ITGA11, MORC2, KLRK1, SEPHS2, DKK1, KIN, KDM2A, DAAM1, TNIK, SMG1, KDM4C, CDK19, TBC1D9, LPIN1, MESD, RCOR1, JMJD6, SIK2, SIN3B, SATB2, NEDD4L,
SASH1, CRTC1, DICER1, COTL1, SIRT5, KCNH4, GPR161, TNFRSF13B, MAPK8IP2, LPAR3, PADI4, CORO1C, DAPK2, NUP62, TRIM29, CADM1, GABARAPL1, KIF4A, KLK5, BRMS1, PRKD2, WWTR1, CHMP2B, GLCE, SETBP1,
PTTG3P, FBXO5, MYCBP, GNL3, MYOF, GREM1, SIGLEC7, ANKRD1, MTBP, BBC3, PDE7B, DKK2, RND1, HPGDS, TOX3, MAT2B, IGKV1-5, IGKV2-29, ATAD2, BABAM1, LINC00339, FHOD1, BRD7, CLEC2D, TFCP2L1,
PSMC3IP, TRA2A, PADI1, IL19, PSAT1, TBX21, SOX8, IL22, F11R, GMNN, LINC00328, DCTN4, CPA4, SLC22A17, TNFRSF12A, UBR5, PRRX2, DCDC2, GDE1, CHMP3, GINS2, UIMC1, CMPK1, SPA17, KRT20,
PIMREG, DLL4, FBLIM1, ZRANB1, ERCC6L, ESRP1, SIDT1, TIPIN, TUG1, CDCA4, SLC52A1, SLFN12, UBR7, LAPTM4B, ENAH, PARVA, PAG1, UBAP2, PCDHGB7, PARD3, LTB4R2, DIABLO, BCCIP, EIF5A2, ENY2,
SMYD2, RGMA, FAM20C, KIF15, PCBP4, RAB25, GOPC, MCOLN1, GFOD3P, CEMIP, SCYL1, ARID1B, RPTOR, CRAMP1, DHX37, FANCM, SCUBE2, TRIB3, PRDM13, SENP2, LGR6, ELOVL5, SLC22A23, HEATR6, PRDM14,
TNMD, CENPK, TINAGL1, NCAPG, PDLIM2, INF2, SMURF2, TNS3, ILRUN, ELOVL1, RSRC2, WNK2, BRD9, DLK2, AHNAK, ATG9A, FA2H, BRCC3, BCL2L14, DHX40, NLRX1, VTCN1, CENPU, LIN28A, HAND2-AS1,
VASH2, KDM8, NUDT18, RABEP2, GGNBP2, ATAD5, ALPK1, PPP1R2C, ADAM33, TNKS2, PDCD1LG2, COL18A1, LNPK, ANP32E, DIAPH3, RAB1B, CHST9, BCL2L12, SESN2, CDCA7, IMMP2L, BRIP1, LOXL4, SARNP, DOT1L,
MAP3K21, ZNF469, SPZ1, KDM2B, CCDC54, MIR503HG, HAVCR2, ORAI1, UBASH3B, SNHG12, H2BC12, DCLK3, ABCC10, JPT2, CREB3L1, TMEM88, SCGB3A1, CRB3, ARHGAP18, MUC16, EPSTI1, PRRT2, IL17F, NLRP3, CYGB,
ANIB1, LRG1, MRGPRX3, MRGPRX4, SPPL3, NRAD1, AP1S3, KCNH8, SLCO6A1, JMY, GPR151, PIWIL4, PRICKLE1, PDIK1L, RMDN2, KLB, FSIP1, TMPRSS6, OXER1, RASSF6, SYNPO2, RMST, CADM4, TMEM17, PRSS55,
CT83, TRIML2, SKA1, GPRC6A, FERD3L, SPDYA, CTAG1A, MRGPRX1, ASPM, NEAT1, LINC00908, ZSCAN1, ZNF326, LINC01096, TMSB15B, LIN9, TRIM59, MMAB, RAB7B, LINC00299, STING1, CASTOR3P, GSTK1, NDUFS7, NCR3LG1,
TEX9, LRRC26, MIR100HG, LINC00511, MIRLET7B, MIRLET7D, MIRLET7I, MIR106A, MIR106B, MIR107, MIR122, MIR127, MIR130B, MIR134, MIR136, MIR140, MIR141, MIR18A, MIR183, MIR184, MIR185, MIR190A, MIR199B, MIR19B1, MIR20A,
MIR212, MIR217, MIR224, MIR25, MIR26B, MIR296, MIR29B2, MIR301A, MIR302A, MIR30A, MIR17HG, TNFSF12-TNFSF13, VN1R17P, GPR166P, MIR328, MIR373, MIR374A, MIR361, MIR375, MIR377, MIR383, MIR384, MIR425, MIR451A, MIR490,
MIR493, MIR193B, MIR508, MIR483, NRON, CERNA2, UCA1, MIR539, MIR544A, MIR542, MIR532, MIR574, MIR589, MIR590, MIR603, MIR620, MIR629, MIR645, MIR92B, MIR655, MIR661, SPANXB1, OC90, PLIN4, MIR770,
MIR890, MIR374B, MIR301B, MIR708, MAPT-AS1, FOXO6, MFT2, MIR1287, MIR1207, MIR1301, MIR1180, ZEB2-AS1, MIR761, MIR3164, MIR3182, MIR4306, MIR3178, LINC01672, LUCAT1, CCAT1, LY75-CD302, RNF103-CHMP3, TMX2-CTNND1, KLRC4-KLRK1, MIR4708,
MIR4753, MIR4756, MIR4516, HIF1A-AS2, MIR664B, MIR5702, MIR5195, MIR5590, HEIH, LINC-ROR, PTCSC3, FGF10-AS1, FOXCUT, LINC00993, LNCNEF, MIR6809, MIR6838, OSTN-AS1, LINP1, BTG3-AS1, H3P42

UMLS: C4722518
